# miR-655-3p

Organism: Homo sapiens
Source: TargetScan Human 7.2
Method: predicted from conserved seed matches in 3' UTRs; 8mer sites are usually the strongest, then 7mer-m8 and 7mer-A1

Predicted targets whose best site is 7mer-a1 (106):
A1CF, ABHD4, ABI2, AGO2, ARID3A, ARL3, ATXN1L, BCL2L2, CASKIN1, CBX5, CECR2, CERS6, CGGBP1, CHKA, CHST2, CKLF, CREBBP, CRKL, CTBP2, DDIT4, DENND5B, DENND6B, DGKH, DMRTA2, DMWD,
DNAJB9, DPY19L1, EHF, EIF3J, ELK3, FBXL16, FEZ2, FLI1, FOXF1, GABPA, GARRE1, GAS2L3, GM2A, GTF2E1, HECW2, HIP1, IER5, IMPACT, INSIG2, IRS1, JMY, KSR1, LRRC8A, MAP4K2, MARCHF4,
MARCHF6, MATR3, MGAT2, MPRIP, MRPS25, MTSS2, MXD4, MYO9A, NDRG1, NFYB, NR2C2, PCLAF, PIK3CA, POLR2M, PRPF38B, PSIP1, PTPN11, QTMAN, RAB13, RANBP2, RASA2, RBPMS, RNF152, RTN3, SELENOK,
SENP5, SERPINC1, SETD7, SETD9, SH3GL1, SH3PXD2A, SHC1, SLC14A1, SLC5A3, SLIT2, SNAPC1, SOAT1, STK17B, TBC1D12, TBX2, THAP1, TIMP2, TLCD5, TP73, TPRG1, TSC22D1, UBE2W, USP47, WASF3, WIPF1,
ZBED3, ZBTB7C, ZFX, ZNF292, ZNF618, ZNRF1

Predicted targets whose best site is 7mer-m8 (341):
ABCE1, AC012215.1, ADCY5, ADD1, ADD3, ADGRA2, ADGRL2, ADNP, AFAP1L2, AFG3L2, AGPAT3, AKT3, ANK2, ANXA4, AP2A1, AP5M1, APBB2, APP, AQP4, AQR, ARID2, ARL4D, ASH1L, ASXL2, ATAD5,
ATG14, ATMIN, ATXN3, BACE1, BAZ2B, BMPR2, BRS3, C15orf61, CACNA1C, CACUL1, CAMLG, CAND1, CAPZA1, CAPZA2, CCDC93, CCNE2, CDC73, CDH2, CDK14, CDK19, CDYL2, CEBPA, CEBPB, CELF2, CEP41,
CHL1, CHMP2B, CHURC1-FNTB, CNBP, COA8, COG3, CPM, CRK, CRNKL1, CSRNP3, CTDSP2, DCAF10, DCBLD2, DCLK1, DCTN6, DDR2, DENND4A, DIP2C, DLD, DMD, DR1, DRGX, DSG3, DYRK1A, EBF1,
ECE1, EFNA5, EIF4E, EN2, EPB41, EPB41L5, ESRP1, ESYT2, ETF1, ETV5, EYA4, FAM161A, FBXL3, FERMT2, FLJ20373, FLRT3, FNIP1, FNIP2, FNTB, FOXO1, FZD5, GFRA2, GOPC, GPR50, GREM1,
GRIA1, GSG1L, GSK3B, GTPBP10, HAO1, HAPLN1, HAPSTR1, HCFC1, HCN1, HEG1, HEPACAM, HEY2, HGF, HIPK3, HK1, HMGCR, HOXB3, HRK, HSPA13, HSPH1, IDE, IL1RAPL1, ING1, INHBB, IREB2,
JADE2, JAKMIP2, KBTBD6, KCMF1, KDM7A, KLF10, KLF3, KTN1, LARP1, LCOR, LIMK1, LPP, LSAMP, LYSMD3, MAFB, MAGT1, MAL2, MAP3K21, MAP3K9, MAPK1IP1L, MARCKS, MBD5, MBTD1, MDFIC, MEIS1,
MEMO1, METTL8, MFN1, MIB1, MMP16, MOB3B, MSI2, MSL2, MYLK4, NCBP3, NCOA2, NCOA3, NDFIP2, NF1, NKAIN2, NKRF, NOVA2, NR2F2, NUMBL, NUP37, OPA1, PABPN1, PAPOLA, PAQR3, PAX6,
PCDHA1, PCDHA10, PCDHA11, PCDHA12, PCDHA13, PCDHA2, PCDHA3, PCDHA4, PCDHA5, PCDHA6, PCDHA7, PCDHA8, PCDHA9, PCDHAC1, PCDHAC2, PDE3B, PDE4A, PDE7A, PDIK1L, PEG10, PHACTR2, PIANP, PIK3R1, PIKFYVE, PITPNC1,
PLCXD3, PLXNA2, PMEPA1, PNRC1, POP1, POU3F3, POU4F1, PPARGC1B, PPM1A, PPP1CB, PPP1R12A, PPP6C, PPTC7, PROX1, PTBP1, PTPRG, QSER1, RAB10, RAB1A, RAB29, RAB3GAP2, RAB4A, RAB5B, RABGAP1L, RAI1,
RANBP9, RAP2C, RASSF8, RBFOX2, RBM27, RBM33, RBPJ, RDH10, REEP1, RELCH, RFX4, RGS7BP, RIC1, RNF11, RNF13, RNF44, RORA, RPL38, RPS6KA3, RSBN1, RUNX1T1, RYBP, SATB1, SCOC, SEC63,
SEMA3A, SEMA5A, SETD1B, SETD2, SEZ6, SFSWAP, SKI, SKP1, SLC30A1, SLC30A5, SLC33A1, SLC35F5, SLC6A1, SMARCA1, SNX1, SOX1, SOX4, SPAG7, SPG11, SPIRE1, SPPL2A, SPPL3, SRI, SRPK2, SSX2IP,
ST3GAL3, ST8SIA2, STK38, STOX2, STRN, SUN2, SYAP1, TAFA2, TANC1, TBC1D9, TCAF1, TECPR2, TENM1, TENM3, TET3, TGFB2, TLE4, TLN1, TMEM64, TMEM65, TMEM67, TNFSF15, TNRC6B, TP53INP1, TRANK1,
TRAPPC8, TRIM33, TRPM7, TRPS1, TSHZ2, TTBK2, TTC39C, TULP4, TUT4, TXNDC5, UBAP1, UBE2E2, UBE2J1, UBIAD1, UCHL3, UNC5D, USF3, USP30, VEGFC, VEZF1, VSNL1, VTA1, VTCN1, WBP4, WNK1,
WRN, XIAP, YAF2, YIPF4, YWHAQ, ZBTB16, ZC3H11A, ZC3H4, ZDHHC9, ZFAND5, ZNF207, ZNF236, ZNF281, ZNF423, ZNF436, ZNF521

Predicted targets whose best site is 8mer (403):
ARPP19, DCAF5, ZC3H7B, TRIM45, NFYA, FZD4, CMTM4, EIF1B, CLSTN2, LRP1B, CHUK, C3orf80, AHRR, TCF3, RPL17-C18orf32, PPDPFL, ASCL1, MACF1, HPSE2, NSD2, VAPA, RAB2A, MYOT, POU4F2, LMO4,
CYFIP2, HDAC9, ZCCHC24, HECA, IKZF2, GTF2F2, TLK2, ATXN1, MID1, TOB1, RCAN1, BCLAF3, BRD4, DACH1, SOCS7, SCARB2, ATP2A2, SP3, VKORC1L1, PACSIN3, BRAT1, ZMYND11, GSPT1, PCDH11Y, ELOVL6,
ZNF503, SNRNP40, GMFB, PATZ1, STYX, CAPRIN2, AHCYL2, ACLY, GPR162, FAS, UBE2E3, RBBP6, LMOD2, FOXC1, UBN2, TMEM200C, INO80E, ZDHHC2, CAMTA1, PTPDC1, SESN3, CREBL2, INO80D, CFAP418, OSBPL9,
WASF2, ADGRL3, PTPRS, PRDX3, KCTD21, CAMK2N1, ARID4B, PPP4R3B, SRF, KLHL24, CANX, GDAP2, PRRC2C, B3GALT2, NEDD4, MAP2K4, PHLPP2, MICALL1, MLLT3, C2orf69, NIPSNAP3B, AGFG1, ATP5MC2, IRX5, CBL,
ADAM10, PPIG, SNRK, MLLT10, SNAI2, PALM2, ABHD13, BCL6, KDELR2, TRAF3IP2, WWP1, TSPAN7, MYO10, CALM1, YIPF5, RSF1, MAGI2, RGS1, CPEB3, GAS1, INHBA, SNX29, UBE2K, HSPE1-MOB4, DDHD1,
NIPBL, ZMYND8, TRIM24, DPYSL5, VHL, SCAI, CTDSPL2, SRSF5, NUCKS1, IPO5, SLC25A12, NHLRC2, SHANK2, PELI2, GTF2H1, ETV1, SASS6, SYT4, DSC1, CCDC138, RFX6, RLIM, BHLHE22, SIAH1, NOA1,
KDM5A, TCF7L2, XYLT1, TM9SF3, OPTN, TAF13, CEP135, TMX3, DPF1, SESTD1, BPTF, ATL2, ZNF22, NAA15, ARAP2, ADM, SCAMP1, SIRAL1, RGS7, ANKHD1, KBTBD7, USP46, SLITRK3, PBX3, DDX3X,
RILPL2, TGFBR2, PTTG1, LRATD1, ABCC9, DARS1, RFX3, KLF7, THAP2, SMAD5, EIF2S2, ING2, RRP9, TBL1XR1, UBL3, NFIA, KCNJ13, PCYOX1, FBXO30, CCNK, STIM2, C2orf76, PCDH11X, RNF130, ZNF827,
SPRED1, ANKRD28, MED13, PPBP, ATG12, RAD51, CCNY, DNAJB14, TNPO1, ELK4, GREB1L, SUSD5, MOB4, SMARCE1, ZRANB2, EIF3A, EXOC5, CNR1, ELOVL2, N4BP2, FNDC3B, GRIN2A, PLPP3, CCNB1IP1, SBNO1,
AHDC1, NCKAP1, WEE1, ZEB1, CCNYL1, MTDH, CDKN2AIP, TOR1AIP2, CORT, TRIM62, PRRX2, SS18L1, SRSF12, CCDC85A, TSN, SERTAD2, GAB1, GPBP1L1, ROR1, PDGFRA, NAB1, UBA6, CBFB, SYDE2, TRAPPC10,
FOXR2, TCF4, CGRRF1, NECTIN3, GAS7, DIRAS2, GOLM2, SENP6, BTAF1, TRIM71, RWDD4, STRN3, PTP4A1, AFF3, USP43, PCDH7, TRPM3, C11orf58, SAMD8, ANKS1B, LRRC32, BCL2, MEF2A, DERL2, TAOK1,
ARSB, PNN, ARHGEF17, GPC6, TOB2, KPNA6, VEGFA, FGD6, CXCR4, CHIC2, NR3C2, MEX3A, CILK1, CADM2, CLIC4, DMRTA1, COL5A3, PIK3C2A, ZDHHC20, TMEM263, RBM24, PTPN1, KCTD1, NCOA1, HORMAD1,
SEC62, DYM, SHOX2, ANO1, ZNF512B, SCEL, GPATCH2L, TADA2B, PRICKLE2, IFNW1, CBR4, HOOK3, SRSF7, PTPN14, TRIM67, ATP13A3, DUSP19, SP8, OCLN, GNAI3, KIF11, RPTN, FRAS1, SATB2, RPRD1A,
SC5D, CHN2, APC, PRPF4, SOCS2, EPB41L2, PRKAA2, ERRFI1, ATAD2, BTG1, C18orf32, ANKRD13C, MCTS1, YWHAZ, AFF4, CLCF1, LRCH2, TRIB2, NBR1, RFT1, AQP11, CCDC171, CDK17, WLS, CDC42,
LARP4B, TMEM94, NTN1, YTHDF3, FAM168B, TMEM38B, STK32A, SFPQ, MR1, MTURN, CPEB2, RNF114, SPRY1, EPM2AIP1, MAP4, IVD, GPD2, GPRIN3, DOCK9, RNF111, SLC39A14, ABCC10, FAM216A, PDGFA, PCDH19,
HES1, RDX, CHD2, FRMD4A, SAMD12, CA5B, AKIRIN2, TVP23B, PRKD1, CD47, CSMD1, SESN1, CCDC140, SV2B, AC026310.1, KCNJ3, EPHA4, STK38L, MITF, SPECC1L, SINHCAF, GRM3, KHDRBS2, PTX3, NDFIP1,
GCC2, POU2F1, NFIB
